actinomycete K97-0003: curated Gene Ontology annotations
Source: UniProt-GOA
Evidence codes: IPI physical interaction

protein binding (molecular function, GO:0005515)
- ath (Actinohivin): enables, IPI with UniProtKB:Q75760 PMID:23454641
